Organism: Homo sapiens
Source: Enrichr library DisGeNET
Set type: genes associated with a disease
Resource: https://www.disgenet.org

Genes (12):
ASXL1, BIVM-ERCC5, ERCC5, RBM10, RPGRIP1L, RTTN, SMARCA4, SMARCB1, SNAP29, SNHG14, TMEM216, UBE3A

Gene set: Abnormality of the corpus callosum
